Gene list: GOBP_REGULATION_OF_SODIUM_ION_IMPORT_ACROSS_PLASMA_MEMBRANE
Species: Mus musculus
Database: MSigDB 2026.2.Mm, GO biological process
Description: regulation of sodium ion import across plasma membrane
Exact source: GO:1903782

Members (5):
- Ank3 (ankyrin 3, epithelial)
- Drd3 (dopamine receptor D3)
- Nedd4l (neural precursor cell expressed, developmentally down-regulated gene 4-like)
- Pcsk9 (proprotein convertase subtilisin/kexin type 9)
- Stk39 (serine/threonine kinase 39)
